Hydrocephalus (part 1 of 2)
Homo sapiens, Human Phenotype Ontology gene annotations

Hydrocephalus is an active distension of the ventricular system of the brain resulting from inadequate passage of CSF from its point of production within the cerebral ventricles to its point of absorption into the systemic circulation.

Identifier: HP:0000238
Synonyms: Hydrocephaly; Nonsyndromal hydrocephalus; Too much cerebrospinal fluid in the brain
Parent terms: is a Abnormal cerebral ventricle morphology; is a Abnormal cerebrospinal fluid morphology
Child terms with annotated genes: Communicating hydrocephalus (24); Normal pressure hydrocephalus (6); Severe hydrocephalus (1); Noncommunicating hydrocephalus (8)

Genes with this phenotype in their diseases (410):
- B3GLCT: Peters plus syndrome (OMIM:261540); Peters plus syndrome (ORPHA:709, frequent)
- CDON: Midline interhemispheric variant of holoprosencephaly (ORPHA:93926, occasional); Lobar holoprosencephaly (ORPHA:93924, occasional); Alobar holoprosencephaly (ORPHA:93925, occasional); 1 more
- CLXN: Primary ciliary dyskinesia (ORPHA:244, very rare)
- SUMF1: mucosulfatidosis (OMIM:272200); Multiple sulfatase deficiency (ORPHA:585, frequent)
- PTCH2: Gorlin syndrome (ORPHA:377, occasional)
- STIL: Midline interhemispheric variant of holoprosencephaly (ORPHA:93926, occasional); Lobar holoprosencephaly (ORPHA:93924, occasional); Alobar holoprosencephaly (ORPHA:93925, occasional); 1 more
- PEX19: peroxisome biogenesis disorder 12A (Zellweger) (OMIM:614886)
- KIAA0753: Isolated Joubert syndrome (ORPHA:475, occasional)
- GUSB: mucopolysaccharidosis type 7 (OMIM:253220)
- DPH1: Craniofacial dysplasia-short stature-ectodermal anomalies-intellectual disability syndrome (ORPHA:459061, frequent)
- ZRSR2: orofaciodigital syndrome 21 (OMIM:301132, 1/1)
- GLI3: Greig cephalopolysyndactyly syndrome (ORPHA:380, occasional); Greig cephalopolysyndactyly syndrome (OMIM:175700, occasional)
- CTNNB1: Craniopharyngioma (ORPHA:54595, occasional)
- ROGDI: Amelocerebrohypohidrotic syndrome (ORPHA:1946, occasional)
- TCTN3: Isolated Joubert syndrome (ORPHA:475, occasional); Meckel syndrome (ORPHA:564, occasional)
- FANCG: Fanconi anemia (ORPHA:84, occasional)
- CCDC88C: hydrocephalus, nonsyndromic, autosomal recessive 1 (OMIM:236600, 2/2)
- CEP83: nephronophthisis 18 (OMIM:615862, 1/6)
- CRB2: ventriculomegaly-cystic kidney disease (OMIM:219730)
- TGFBR1: Loeys-Dietz syndrome 1 (OMIM:609192, 6/34)
- MED12 (mediator complex subunit 12): FG syndrome type 1 (ORPHA:93932, occasional); FG syndrome 1 (OMIM:305450)
- DNAH7 (dynein axonemal heavy chain 7): Primary ciliary dyskinesia (ORPHA:244, very rare)
- SMARCE1: Meningioma (ORPHA:2495, occasional)
- CLCN7: Autosomal recessive malignant osteopetrosis (ORPHA:667, very frequent); Albers-Schönberg osteopetrosis (ORPHA:53, occasional)
- KDM6B: neurodevelopmental disorder with coarse facies and mild distal skeletal abnormalities (OMIM:618505, 1/2)
- GTPBP2: Jaberi-Elahi syndrome (OMIM:617988, 1/1)
- CCDC40: Primary ciliary dyskinesia (ORPHA:244, very rare)
- PPP2R1A: Houge-Janssens syndrome 2 (OMIM:616362, 1/3); Houge-Janssens syndrome type 2 (ORPHA:457284, occasional)
- ZPR1: growth restriction, hypoplastic kidneys, alopecia, and distinctive facies (OMIM:619321, 3/3)
- EML1: band heterotopia of brain (OMIM:600348, 1/1)
- NEK1: orofaciodigital syndrome II (OMIM:252100, occasional)
- SOX9: campomelic dysplasia (OMIM:114290)
- KATNIP: Isolated Joubert syndrome (ORPHA:475, occasional)
- ROBO1 (roundabout guidance receptor 1): neurooculorenal syndrome (OMIM:620305, 3/11)
- MT-CYB: Histiocytoid cardiomyopathy (ORPHA:137675, very rare)
- PIK3CA: megalencephaly-capillary malformation-polymicrogyria syndrome (OMIM:602501); Megalencephaly-capillary malformation-polymicrogyria syndrome (ORPHA:60040, frequent); Meningioma (ORPHA:2495, occasional)
- HCCS: linear skin defects with multiple congenital anomalies 1 (OMIM:309801); Microphthalmia with linear skin defects syndrome (ORPHA:2556, occasional)
- DNAH11: Primary ciliary dyskinesia (ORPHA:244, very rare)
- MAF: Aymé-Gripp syndrome (ORPHA:1272, frequent)
- ZIC2: Midline interhemispheric variant of holoprosencephaly (ORPHA:93926, occasional); Lobar holoprosencephaly (ORPHA:93924, occasional); Alobar holoprosencephaly (ORPHA:93925, occasional); 2 more
- RPGRIP1: Meckel syndrome (ORPHA:564, occasional)
- RSPH4A: Primary ciliary dyskinesia (ORPHA:244, very rare)
- CCDC22 (CCC complex scaffolding subunit CCDC22): 3C syndrome (ORPHA:7, frequent)
- LAMB1: cobblestone lissencephaly without muscular or ocular involvement (OMIM:615191, 4/4); Cobblestone lissencephaly without muscular or ocular involvement (ORPHA:352682, frequent)
- UFD1: 22q11.2 deletion syndrome (ORPHA:567, occasional)
- FGFRL1: Wolf-Hirschhorn syndrome (OMIM:194190, occasional)
- TCTN2: Isolated Joubert syndrome (ORPHA:475, occasional); Meckel syndrome (ORPHA:564, occasional)
- FKTN: Congenital muscular dystrophy, Fukuyama type (ORPHA:272, frequent); Muscle-eye-brain disease (ORPHA:588, very frequent); muscular dystrophy-dystroglycanopathy (congenital with brain and eye anomalies), type A1 (OMIM:236670, 1/2); 2 more
- KRAS: cardiofaciocutaneous syndrome 1 (OMIM:115150); Cardiofaciocutaneous syndrome (ORPHA:1340, occasional)
- FOXJ1 (forkhead box J1): Primary ciliary dyskinesia (ORPHA:244, very rare)
- IRF4: Whipple disease (ORPHA:3452, occasional)
- TGIF1: Midline interhemispheric variant of holoprosencephaly (ORPHA:93926, occasional); Lobar holoprosencephaly (ORPHA:93924, occasional); Alobar holoprosencephaly (ORPHA:93925, occasional); 1 more
- IFT74: Isolated Joubert syndrome (ORPHA:475, occasional)
- NEU1: Congenital sialidosis type 2 (ORPHA:93400, occasional)
- NME5: Primary ciliary dyskinesia (ORPHA:244, very rare)
- BRCA1: Fanconi anemia (ORPHA:84, occasional)
- OSTM1: Autosomal recessive malignant osteopetrosis (ORPHA:667, very frequent); autosomal recessive osteopetrosis 5 (OMIM:259720)
- FANCF: Fanconi anemia (ORPHA:84, occasional)
- FANCA: Fanconi anemia (ORPHA:84, occasional)
- RFWD3: Fanconi anemia (ORPHA:84, occasional)
- INPP5E: Joubert syndrome with ocular anomaly (ORPHA:220493, occasional); Isolated Joubert syndrome (ORPHA:475, occasional); Joubert syndrome with hepatic defect (ORPHA:1454, occasional)
- COL4A1: Walker-Warburg syndrome (ORPHA:899, very frequent); brain small vessel disease 1 with or without ocular anomalies (OMIM:175780)
- SLC29A3: H syndrome (ORPHA:168569, occasional)
- PIEZO2: Marden-Walker syndrome (ORPHA:2461, occasional)
- BLTP1: Alkuraya-Kucinskas syndrome (OMIM:617822, 1/1)
- AP1S2: syndromic X-linked intellectual disability 5 (OMIM:304340, 2/5); Fried syndrome (ORPHA:85335, very frequent)
- DHCR7: Smith-Lemli-Opitz syndrome (OMIM:270400)
- SIX3: Midline interhemispheric variant of holoprosencephaly (ORPHA:93926, occasional); Lobar holoprosencephaly (ORPHA:93924, occasional); Alobar holoprosencephaly (ORPHA:93925, occasional); 1 more
- SPINK5: Netherton syndrome (OMIM:256500, 1/1)
- COX7B: linear skin defects with multiple congenital anomalies 1 (OMIM:309801); Microphthalmia with linear skin defects syndrome (ORPHA:2556, occasional)
- BRIP1: Fanconi anemia (ORPHA:84, occasional)
- SPAG1: Primary ciliary dyskinesia (ORPHA:244, very rare)
- BRCA2: Fanconi anemia (ORPHA:84, occasional)
- DNAAF6: Primary ciliary dyskinesia (ORPHA:244, very rare)
- CEP104 (centrosomal protein 104): Isolated Joubert syndrome (ORPHA:475, occasional)
- ACBD6: neurodevelopmental disorder with progressive movement abnormalities (OMIM:620785, 1/45)
- RSPO2 (R-spondin 2): Tetraamelia-multiple malformations syndrome (ORPHA:3301, very frequent)
- GPC3: Simpson-Golabi-Behmel syndrome type 1 (OMIM:312870)
- NF1: Neurofibromatosis type 1 due to NF1 mutation or intragenic deletion (ORPHA:363700, very rare); neurofibromatosis type 1 (OMIM:162200)
- PIGV: hyperphosphatasia with impaired intellectual development syndrome 1 (OMIM:239300, 1/3)
- VPS33A: Mucopolysaccharidosis-like syndrome with congenital heart defects and hematopoietic disorders (ORPHA:505248, occasional)
- NOTCH3: lateral meningocele syndrome (OMIM:130720, 1/6)
- FIG4: Yunis-Varon syndrome (ORPHA:3472, occasional)
- DNAAF4 (dynein axonemal assembly factor 4): Primary ciliary dyskinesia (ORPHA:244, very rare)
- RXYLT1: Walker-Warburg syndrome (ORPHA:899, very frequent)
- USP7: Hao-Fountain syndrome due to 16p13.2 microdeletion (ORPHA:500055, occasional)
- DLL4: Adams-Oliver syndrome (ORPHA:974, frequent)
- XRCC2: Fanconi anemia (ORPHA:84, occasional)
- SF3B4: Nager acrofacial dysostosis (OMIM:154400)
- HBA1: Hemoglobin Bart's fetalis syndrome (ORPHA:163596, frequent)
- GPR101: Acromegaly (ORPHA:963, occasional)
- MYT1L (myelin transcription factor 1 like): intellectual developmental disorder, autosomal dominant 39 (OMIM:616521, 1/9)
- TMEM216: Joubert syndrome 2 (OMIM:608091, 1/13); Meckel syndrome (ORPHA:564, occasional); Joubert syndrome with oculorenal defect (ORPHA:2318, occasional)
- TMEM67: Isolated Joubert syndrome (ORPHA:475, occasional); Meckel syndrome (ORPHA:564, occasional); Meckel syndrome, type 3 (OMIM:607361, occasional); 1 more
- RPGR: Primary ciliary dyskinesia (ORPHA:244, very rare)
- DNAH9: Primary ciliary dyskinesia (ORPHA:244, very rare)
- MAP2K1: cardiofaciocutaneous syndrome 1 (OMIM:115150); Cardiofaciocutaneous syndrome (ORPHA:1340, occasional)
- ERCC2: Xeroderma pigmentosum-Cockayne syndrome complex (ORPHA:220295, very frequent)
- DNAH5: Primary ciliary dyskinesia (ORPHA:244, very rare)
- TNFRSF11A: autosomal recessive osteopetrosis 7 (OMIM:612301, 1/8)
- TAOK1: developmental delay with or without intellectual impairment or behavioral abnormalities (OMIM:619575, 2/20)
- SLC32A1 (solute carrier family 32 member 1): developmental and epileptic encephalopathy 114 (OMIM:620774, 1/4)
- ODAD1: Primary ciliary dyskinesia (ORPHA:244, very rare)
- L1CAM: X-linked complicated corpus callosum dysgenesis (OMIM:304100); X-linked hydrocephalus with stenosis of the aqueduct of Sylvius (OMIM:307000, 7/7); Hydrocephalus with stenosis of the aqueduct of Sylvius (ORPHA:2182, very frequent); 1 more
- WNT3: Tetraamelia-multiple malformations syndrome (ORPHA:3301, very frequent); tetraamelia syndrome 1 (OMIM:273395)
- CCND2 (cyclin D2): Megalencephaly-polymicrogyria-postaxial polydactyly-hydrocephalus syndrome (ORPHA:83473, very frequent); megalencephaly-polymicrogyria-polydactyly-hydrocephalus syndrome 3 (OMIM:615938)
- TMEM218: Isolated Joubert syndrome (ORPHA:475, occasional)
- ARL13B: Isolated Joubert syndrome (ORPHA:475, occasional)
- CPT2 (carnitine palmitoyltransferase 2): Carnitine palmitoyl transferase II deficiency, neonatal form (ORPHA:228308, occasional)
- FLVCR2: proliferative vasculopathy and hydranencephaly-hydrocephaly syndrome (OMIM:225790, 5/7)
- HNRNPU: 1q44 microdeletion syndrome (ORPHA:238769, occasional)
- TTC12: Primary ciliary dyskinesia (ORPHA:244, very rare)
- CPLANE1: Isolated Joubert syndrome (ORPHA:475, occasional)
- STK36: Primary ciliary dyskinesia (ORPHA:244, very rare)
- POMK: muscular dystrophy-dystroglycanopathy (congenital with brain and eye anomalies), type a, 12 (OMIM:615249, 1/1); Walker-Warburg syndrome (ORPHA:899, very frequent); Congenital muscular dystrophy with cerebellar involvement (ORPHA:370959, frequent)
- H4C9 (H4 clustered histone 9): Tessadori-Van Haaften neurodevelopmental syndrome 4 (OMIM:619951, 1/2)
- NFIX: Marshall-Smith syndrome (OMIM:602535, 1/2)
- AIP (AHR interacting HSP90 co-chaperone): Acromegaly (ORPHA:963, occasional)
- SLC25A24: Fontaine progeroid syndrome (OMIM:612289)
- RAF1: Large/giant congenital melanocytic nevus (ORPHA:626, occasional)
- COMT: 22q11.2 deletion syndrome (ORPHA:567, occasional)
- DNAAF5: Primary ciliary dyskinesia (ORPHA:244, very rare)
- TRMT1: intellectual developmental disorder, autosomal recessive 68 (OMIM:618302, 1/4)
- TXNDC15 (thioredoxin domain containing 15): Meckel syndrome (ORPHA:564, occasional)
- PLCH1: Alobar holoprosencephaly (ORPHA:93925, occasional); holoprosencephaly 14 (OMIM:619895, 3/4)
- GRIP1: Fraser syndrome 3 (OMIM:617667, 1/3)
- SLC13A5: Amelocerebrohypohidrotic syndrome (ORPHA:1946, occasional)
- EBP: MEND syndrome (OMIM:300960); MEND syndrome (ORPHA:401973, frequent)
- HYDIN (HYDIN axonemal central pair apparatus protein): Primary ciliary dyskinesia (ORPHA:244, very rare)
- MPDZ: hydrocephalus, nonsyndromic, autosomal recessive 2 (OMIM:615219, 4/4)
- RSPH9: Primary ciliary dyskinesia (ORPHA:244, very rare)
- TBX1: 22q11.2 deletion syndrome (ORPHA:567, occasional)
- SPEF2: Primary ciliary dyskinesia (ORPHA:244, very rare)
- DNAAF2: Primary ciliary dyskinesia (ORPHA:244, very rare)
- IFT56: biliary, renal, neurologic, and skeletal syndrome (OMIM:619534, 2/7)
- TNFSF11: Autosomal recessive malignant osteopetrosis (ORPHA:667, very frequent); autosomal recessive osteopetrosis 2 (OMIM:259710, 3/6)
- HDAC6: X-linked dominant chondrodysplasia, Chassaing-Lacombe type (OMIM:300863); X-linked dominant chondrodysplasia, Chassaing-Lacombe type (ORPHA:163966, very frequent)
- SLC17A5: free sialic acid storage disease, infantile form (OMIM:269920)
- DISP1: Midline interhemispheric variant of holoprosencephaly (ORPHA:93926, occasional); Lobar holoprosencephaly (ORPHA:93924, occasional); Alobar holoprosencephaly (ORPHA:93925, occasional); 1 more
- TBCK: hypotonia, infantile, with psychomotor retardation and characteristic facies 3 (OMIM:616900, 2/6)
- AKT1: Meningioma (ORPHA:2495, occasional)
- GMPPB: Muscle-eye-brain disease (ORPHA:588, very frequent); Congenital muscular dystrophy with cerebellar involvement (ORPHA:370959, frequent)
- SOX5: Large/giant congenital melanocytic nevus (ORPHA:626, occasional)
- SEC24D: Cole-Carpenter syndrome 2 (OMIM:616294, 5/6)
- CFAP74: Primary ciliary dyskinesia (ORPHA:244, very rare)
- PAK3: intellectual developmental disorder, X-linked 30 (OMIM:300558, 1/5)
- CLCN3: neurodevelopmental disorder with hypotonia and brain abnormalities (OMIM:619512, 1/9)
- POR: Congenital adrenal hyperplasia due to cytochrome P450 oxidoreductase deficiency (ORPHA:95699, occasional); Antley-Bixler syndrome without genital anomalies or disordered steroidogenesis (OMIM:207410)
- AKT3: Megalencephaly-polymicrogyria-postaxial polydactyly-hydrocephalus syndrome (ORPHA:83473, very frequent); megalencephaly-polymicrogyria-polydactyly-hydrocephalus syndrome 2 (OMIM:615937)
- SMOC1: Microphthalmia with limb anomalies (ORPHA:1106, occasional)
- DAW1: Primary ciliary dyskinesia (ORPHA:244, very rare)
- GPSM2: Chudley-McCullough syndrome (OMIM:604213, 7/12)
- DLL1: Midline interhemispheric variant of holoprosencephaly (ORPHA:93926, occasional); Lobar holoprosencephaly (ORPHA:93924, occasional); Alobar holoprosencephaly (ORPHA:93925, occasional); 2 more
- ZNF423: Joubert syndrome with oculorenal defect (ORPHA:2318, occasional)
- GAS1: Midline interhemispheric variant of holoprosencephaly (ORPHA:93926, occasional); Lobar holoprosencephaly (ORPHA:93924, occasional); Alobar holoprosencephaly (ORPHA:93925, occasional); 1 more
- TMEM138: Joubert syndrome with oculorenal defect (ORPHA:2318, occasional)
- SAMD9: MIRAGE syndrome (OMIM:617053, 1/11)
- SALL1: Townes-Brocks syndrome 1 (OMIM:107480, 1/8)
- BUB1B: mosaic variegated aneuploidy syndrome 1 (OMIM:257300)
- DOCK6: Adams-Oliver syndrome (ORPHA:974, frequent); Adams-Oliver syndrome 2 (OMIM:614219, 1/2)
- SMC1A: Semilobar holoprosencephaly (ORPHA:220386, occasional)
- LRRC56 (leucine rich repeat containing 56): Primary ciliary dyskinesia (ORPHA:244, very rare)
- MAD2L2: Fanconi anemia (ORPHA:84, occasional)
- FOXH1: Midline interhemispheric variant of holoprosencephaly (ORPHA:93926, occasional); Lobar holoprosencephaly (ORPHA:93924, occasional); Alobar holoprosencephaly (ORPHA:93925, occasional); 1 more
- HRAS: Costello syndrome (OMIM:218040)
- TMEM107: Meckel syndrome (ORPHA:564, occasional)
- GBA1: Gaucher disease-ophthalmoplegia-cardiovascular calcification syndrome (ORPHA:2072, occasional); Gaucher disease-ophthalmoplegia-cardiovascular calcification syndrome (OMIM:231005); Fetal Gaucher disease (ORPHA:85212, occasional)
- PIGU: glycosylphosphatidylinositol biosynthesis defect 21 (OMIM:618590, 2/5)
- PRDX1: methylmalonic aciduria and homocystinuria type cblC (OMIM:277400)
- OFD1: Isolated Joubert syndrome (ORPHA:475, occasional); Primary ciliary dyskinesia (ORPHA:244, very rare); orofaciodigital syndrome I (OMIM:311200)
- CRIPTO: Midline interhemispheric variant of holoprosencephaly (ORPHA:93926, occasional); Lobar holoprosencephaly (ORPHA:93924, occasional); Alobar holoprosencephaly (ORPHA:93925, occasional); 1 more
- SLX4: Fanconi anemia (ORPHA:84, occasional)
- SF3B2: craniofacial microsomia 1 (OMIM:164210)
- JMJD1C: 22q11.2 deletion syndrome (ORPHA:567, occasional)
- LARGE1: Muscle-eye-brain disease (ORPHA:588, very frequent); muscular dystrophy-dystroglycanopathy (congenital with brain and eye anomalies), type A1 (OMIM:236670, 1/2); Walker-Warburg syndrome (ORPHA:899, very frequent); 1 more
- ESCO2: Roberts-SC phocomelia syndrome (OMIM:268300)
- RSPH3: Primary ciliary dyskinesia (ORPHA:244, very rare)
- SUFU: Isolated Joubert syndrome (ORPHA:475, occasional); Gorlin syndrome (ORPHA:377, occasional); basal cell nevus syndrome 2 (OMIM:620343, 1/2); 1 more
- CD4: Whipple disease (ORPHA:3452, occasional)
- SPTBN1: developmental delay, impaired speech, and behavioral abnormalities (OMIM:619475, 1/29)
- ALK: Large/giant congenital melanocytic nevus (ORPHA:626, occasional)
- CEP120: Joubert syndrome with ocular anomaly (ORPHA:220493, occasional); Isolated Joubert syndrome (ORPHA:475, occasional)
- SEC24C: 22q11.2 deletion syndrome (ORPHA:567, occasional)
- COG6: COG6-congenital disorder of glycosylation (OMIM:614576, 1/6)
- ARSB: mucopolysaccharidosis type 6 (OMIM:253200)
- FBXL4: mitochondrial DNA depletion syndrome 13 (OMIM:615471, 1/1)
- PRKAG2 (protein kinase AMP-activated non-catalytic subunit gamma 2): lethal congenital glycogen storage disease of heart (OMIM:261740, 1/5)
- NRCAM (neuronal cell adhesion molecule): neurodevelopmental disorder with neuromuscular and skeletal abnormalities (OMIM:619833, 1/9)
- CCDC39: Primary ciliary dyskinesia (ORPHA:244, very rare)
- TREM2: Nasu-Hakola disease (ORPHA:2770, occasional)
- CFAP221: Primary ciliary dyskinesia (ORPHA:244, very rare)
- POMGNT2: Walker-Warburg syndrome (ORPHA:899, very frequent); muscular dystrophy-dystroglycanopathy (congenital with brain and eye anomalies), type a, 8 (OMIM:614830)
- TYROBP: Nasu-Hakola disease (ORPHA:2770, occasional)
- DRC4: Primary ciliary dyskinesia (ORPHA:244, very rare)
- MTRR: Methylcobalamin deficiency type cblE (ORPHA:2169, occasional)
- IFT172: short-rib thoracic dysplasia 10 with or without polydactyly (OMIM:615630, occasional)
- RAD51C: Fanconi anemia (ORPHA:84, occasional)
- PTDSS1: Lenz-Majewski hyperostotic dysplasia (ORPHA:2658, occasional)
- NADK2: progressive encephalopathy with leukodystrophy due to DECR deficiency (OMIM:616034, 1/1)
- FTO: lethal polymalformative syndrome, Boissel type (OMIM:612938, 4/8)
- NDUFB11: linear skin defects with multiple congenital anomalies 1 (OMIM:309801); Microphthalmia with linear skin defects syndrome (ORPHA:2556, occasional)
- MUSK: fetal akinesia deformation sequence 1 (OMIM:208150)
- PPP1CB: Noonan syndrome-like disorder with loose anagen hair (ORPHA:2701, frequent)
- TRPV4: Metatropic dysplasia (ORPHA:2635, occasional)
- HIRA: 22q11.2 deletion syndrome (ORPHA:567, occasional)
- NKX3-2: spondylo-megaepiphyseal-metaphyseal dysplasia (OMIM:613330, 1/3)
- FANCL: Fanconi anemia complementation group L (OMIM:614083, 2/3); Fanconi anemia (ORPHA:84, occasional)
- GFAP: Alexander disease (OMIM:203450); Alexander disease type I (ORPHA:363717, occasional)
- TCOF1: Treacher Collins syndrome 1 (OMIM:154500, 1/4)
- ERCC3: Xeroderma pigmentosum-Cockayne syndrome complex (ORPHA:220295, very frequent)
- FUZ: neural tube defects, susceptibility to (OMIM:182940)
- ZEB2: Large/giant congenital melanocytic nevus (ORPHA:626, occasional)
- DNAAF19: Primary ciliary dyskinesia (ORPHA:244, very rare)
- MFN2: Autosomal dominant Charcot-Marie-Tooth disease type 2A2 (ORPHA:99947, very rare)
- RNU4ATAC: microcephalic osteodysplastic primordial dwarfism type I (OMIM:210710, 1/10)
- FBXO22: Tayoun-Maawali syndrome (OMIM:621184, 1/15)
